Organism: Caenorhabditis elegans
Source: Gene Ontology annotations
Aspect: molecular function
Evidence codes: IBA biological aspect of ancestor; IEA electronic annotation

Genes annotated directly (3):
- bre-5 (Beta-1,3-galactosyltransferase bre-5;Hexosyltransferase): enables, IBA
- lge-1 (Glycosyltransferase-like protein LARGE): enables, IEA
- Y43D4A.2 (glucuronosyltransferase): enables, IEA

Genes annotated directly: enables, IEA; IBA (70):
C03A7.13, F10D2.8, F54C1.1, ugt-1, ugt-10, ugt-11, ugt-12, ugt-13, ugt-14, ugt-15, ugt-16, ugt-17, ugt-18, ugt-19, ugt-2, ugt-20, ugt-21, ugt-22, ugt-23, ugt-24, ugt-25, ugt-26, ugt-27, ugt-28, ugt-29,
ugt-3, ugt-30, ugt-31, ugt-32, ugt-33, ugt-34, ugt-35, ugt-36, ugt-37, ugt-38, ugt-39, ugt-4, ugt-40, ugt-41, ugt-42, ugt-43, ugt-44, ugt-45, ugt-46, ugt-47, ugt-48, ugt-49, ugt-5, ugt-50, ugt-51,
ugt-52, ugt-53, ugt-54, ugt-55, ugt-56, ugt-57, ugt-58, ugt-59, ugt-6, ugt-60, ugt-61, ugt-62, ugt-63, ugt-64, ugt-65, ugt-66, ugt-67, ugt-7, ugt-8, ugt-9

Further genes annotated to more specific terms (70):
algn-13, algn-5, bre-2, bre-4, bus-22, bus-4, C02H6.1, C16D9.6, C17A2.3, C38H2.2, cgt-1, cgt-2, cgt-3, chs-1, chs-2, D2045.9, E03H4.3, F13G3.6, F56H6.1, galt-1, glct-1, glct-2, glct-3, glct-4, glct-5,
glct-6, gly-1, gly-10, gly-11, gly-12, gly-13, gly-14, gly-15, gly-16, gly-17, gly-18, gly-19, gly-2, gly-20, gly-3, gly-4, gly-5, gly-6, gly-7, gly-8, gly-9, gsy-1, gyg-1, gyg-2, H12D21.10,
let-268, mig-22, ogt-1, piga-1, rib-1, rib-2, sqv-2, sqv-3, sqv-5, sqv-6, sqv-8, T10B10.8, tps-1, tps-2, uggt-1, uggt-2, W09D10.5, Y38C1AB.1, Y38C1AB.5, ZC250.2

GO term: UDP-glycosyltransferase activity
Catalysis of the transfer of a glycosyl group from a UDP-sugar to a small hydrophobic molecule.
Identifier: GO:0008194
Parent terms: is a glycosyltransferase activity
Child terms with annotated genes: acetylglucosaminyltransferase activity (22); acetylgalactosaminyltransferase activity (11); glucuronosyltransferase activity (83); UDP-galactosyltransferase activity (18); UDP-glucosyltransferase activity (13); UDP-xylosyltransferase activity (1)
